Organism: Macaca mulatta
Source: Gene Ontology annotations
Aspect: molecular function
Evidence codes: IBA biological aspect of ancestor; IEA electronic annotation

Genes annotated directly (6):
- SLC4A7 (solute carrier family 4 member 7): enables, IBA; IEA
- SLC4A10 (solute carrier family 4 member 10): enables, IEA; IBA
- SLC4A5 (solute carrier family 4 member 5): enables, IBA; IEA
- SLC4A9 (solute carrier family 4 member 9): enables, IBA; IEA
- SLC4A4 (solute carrier family 4 member 4): enables, IEA; IBA
- SLC4A8 (solute carrier family 4 member 8): enables, IEA; IBA

GO term: sodium:bicarbonate symporter activity
Enables the transfer of a solute or solutes from one side of a membrane to the other according to the reaction: Na+(out) + HCO3-(out) = Na+(in) + HCO3-(in).
Identifier: GO:0008510
Synonyms: sodium:hydrogencarbonate symporter activity
Parent terms: is a solute:sodium symporter activity; is a monoatomic cation:bicarbonate symporter activity
